Disease: Urofacial Syndrome 1
Species: Homo sapiens
Database: Rat Genome Database disease ontology annotations
Identifier: DOID:9006560
Synonyms: HPSE2-RELATED CONDITION; UFS1; UROFACIAL SYNDROME TYPE 1
Parent terms: is a urofacial syndrome
Evidence codes: IAGP association of genotype and phenotype

Genes annotated directly (1):
- HPSE2 (heparanase 2 (inactive)): IAGP from ClinVar; IAGP from OMIM; IAGP from ClinVar PMID:16199547; 4 more
